Organism: Xenopus tropicalis
Source: Gene Ontology annotations
Aspect: molecular function
Evidence codes: IBA biological aspect of ancestor

Genes annotated directly (1):
- sort1 (sortilin 1): enables, IBA

GO term: nerve growth factor receptor activity
Combining with nerve growth factor (NGF), to prevent apoptosis in neurons and promote nerve growth, or to initiate a change in cell activity.
Identifier: GO:0010465
Synonyms: beta-nerve growth factor receptor activity; NGF receptor activity
Parent terms: is a neurotrophin receptor activity
